Relations of Homo sapiens CTSL in curated interaction databases, through Pathway Commons

CTSL interacts with ACE2 (IntAct) [PMID 32512386, 32714113, 33774649]; ACIN1 (BioGRID) [PMID 34709727]; ACTN1 (BioGRID) [PMID 34709727]; ACTN4 (BioGRID) [PMID 34709727]; ACTR3 (BioGRID) [PMID 34709727]; ADAMTS1 (BioGRID) [PMID 34709727]; ADGRG2 (HPRD) [PMID 15174051]; ADRA1B (HPRD) [PMID 15174051]; AGA (HPRD) [PMID 15174051]; AGPAT1 (HPRD) [PMID 15174051]; AHSG (HPRD) [PMID 15174051]; AIMP1 (BioGRID) [PMID 34709727]; AKAP8L (BioGRID) [PMID 34709727]; ALB (IntAct/BioGRID/HPRD) [PMID 15174051]; AMPD3 (HPRD) [PMID 15174051]; AP1M1 (HPRD) [PMID 15174051]; AP4E1 (HPRD) [PMID 15174051]; APOA1 (IntAct/BioGRID/HPRD) [PMID 15174051]; APOA2 (HPRD) [PMID 15174051]; APOA4 (HPRD) [PMID 15174051]; APOB (BioGRID) [PMID 34709727]; APOC1 (HPRD) [PMID 15174051]; APOC2 (HPRD) [PMID 15174051]; APOC3 (HPRD) [PMID 15174051]; APOE (HPRD) [PMID 15174051].
CTSL interacts with APP (BioGRID) [PMID 34709727]; ARPC2 (BioGRID) [PMID 34709727]; ARPC3 (BioGRID) [PMID 34709727]; ARSA (HPRD) [PMID 11777924]; ATIC (BioGRID) [PMID 34709727]; ATM (HPRD) [PMID 15174051]; ATP5F1C (BioGRID) [PMID 34709727]; ATP5PO (BioGRID) [PMID 34709727]; ATPAF2 (BioGRID) [PMID 34709727]; BAG2 (BioGRID) [PMID 34709727]; BAG6 (BioGRID) [PMID 21900206]; BANF1 (BioGRID) [PMID 34709727]; BBC3 (HPRD) [PMID 15174051]; BCAP31 (BioGRID) [PMID 34709727]; BSG (BioGRID) [PMID 34709727]; BTN3A3 (IntAct/BioGRID) [PMID 21988832]; C1QA (HPRD) [PMID 15174051]; C1QC (HPRD) [PMID 15174051]; CABLES1 (HPRD) [PMID 15174051]; CALM1 (BioGRID) [PMID 34709727]; CALM2 (BioGRID) [PMID 34709727]; CALM3 (BioGRID) [PMID 34709727]; CALR (BioGRID) [PMID 34709727]; CALU (BioGRID) [PMID 34709727]; CAMTA1 (HPRD) [PMID 15174051].
CTSL interacts with CBX5 (BioGRID) [PMID 34709727]; CCDC88A (IntAct/BioGRID) [PMID 26186194, 28514442, 33961781]; CD7 (HPRD) [PMID 8666891]; CD74 (BIND/HPRD) [PMID 10022822]; CDC45 (HPRD) [PMID 15174051]; CDCP1 (HPRD) [PMID 15174051]; CDIPT (BioGRID) [PMID 34709727]; CEP44 (HPRD) [PMID 15174051]; CFB (HPRD) [PMID 15174051]; CFD (HPRD) [PMID 15174051]; CFH (HPRD) [PMID 15174051]; CHKB (HPRD) [PMID 15174051]; CKAP4 (BioGRID) [PMID 34709727]; CLCA2 (HPRD) [PMID 15174051]; CLCC1 (BioGRID) [PMID 34709727]; CLGN (BioGRID) [PMID 34709727]; CLIC4 (BioGRID) [PMID 34709727]; CLTCL1 (IntAct/BioGRID) [PMID 26186194, 28514442, 33961781]; CLU (BioGRID/HPRD) [PMID 15174051, 34709727]; CNBP (BioGRID) [PMID 34709727]; CNMD (HPRD) [PMID 15174051]; CNOT1 (HPRD) [PMID 15174051]; COL18A1 (HPRD) [PMID 10716919]; CP (HPRD) [PMID 15174051]; CPD (BioGRID) [PMID 34709727].
CTSL interacts with CRB1 (HPRD) [PMID 15174051]; CRELD2 (IntAct/BioGRID) [PMID 21900206, 34709727]; CROT (HPRD) [PMID 15174051]; CST1 (IntAct/BioGRID) [PMID 28514442, 33961781]; CST3 (BioGRID/HPRD) [PMID 10428479, 15174051, 33961781]; CST6 (BioGRID) [PMID 33961781]; CST7 (IntAct/BioGRID/HPRD) [PMID 9632704, 28514442, 33961781]; CSTA (BioGRID/HPRD) [PMID 9585570, 12921779, 33961781]; CSTB (BioGRID/HPRD) [PMID 11514663, 33961781]; CTSC (HPRD) [PMID 11327826]; CTSH (IntAct/BioGRID) [PMID 26186194, 28514442, 33961781]; CTSK (IntAct/BioGRID) [PMID 28514442, 33961781]; CTSL3P (IntAct/BioGRID) [PMID 26186194, 28514442, 33961781]; CTSV (IntAct/BioGRID) [PMID 26186194, 28514442, 33961781]; CUL2 (BioGRID) [PMID 34709727]; CUX1 (HPRD) [PMID 15099520]; CXCL8 (HPRD) [PMID 12818188]; DARS1 (BioGRID) [PMID 34709727]; DCD (HPRD) [PMID 15174051]; DDOST (BioGRID) [PMID 34709727]; DDX39B (BioGRID) [PMID 34709727]; DERL1 (HPRD) [PMID 15174051]; DGKG (HPRD) [PMID 15174051]; DHCR7 (BioGRID) [PMID 34709727]; DICER1 (HPRD) [PMID 15174051].
CTSL interacts with DLAT (BioGRID) [PMID 34709727]; DLST (BioGRID) [PMID 34709727]; DMD (HPRD) [PMID 15174051]; DNAJA2 (BioGRID) [PMID 34709727]; DNAJA3 (BioGRID) [PMID 34709727]; DNAJB11 (BioGRID) [PMID 34709727]; DNTT (HPRD) [PMID 15174051]; DSC3 (BioGRID) [PMID 34709727]; EED (IntAct/BioGRID) [PMID 21900206]; EEF1E1 (BioGRID) [PMID 34709727]; EFHD1 (BioGRID) [PMID 34709727]; EMC1 (BioGRID) [PMID 34709727]; EPRS1 (BioGRID) [PMID 34709727]; ERLIN2 (BioGRID) [PMID 34709727]; ERP29 (BioGRID) [PMID 34709727]; F2 (HPRD) [PMID 15174051]; F7 (HPRD) [PMID 15174051]; FAF2 (BioGRID) [PMID 34709727]; FAM83C (HPRD) [PMID 15174051]; FGA (HPRD) [PMID 15174051]; FKBP2 (BioGRID) [PMID 34709727]; FMC1 (BioGRID) [PMID 34709727]; FN1 (HPRD) [PMID 15174051]; FYN (BioGRID) [PMID 34709727]; GABBR1 (HPRD) [PMID 15174051].
CTSL interacts with GANAB (BioGRID) [PMID 34709727]; GARIN5B (HPRD) [PMID 15174051]; GCC2 (BioGRID) [PMID 34709727]; GCG (HPRD) [PMID 7340337]; GCN1 (HPRD) [PMID 15174051]; GEM (IntAct/BioGRID) [PMID 18230642, 18624398]; GFAP (HPRD) [PMID 15174051]; GJC2 (HPRD) [PMID 15174051]; GLO1 (BioGRID) [PMID 34709727]; GNAI3 (BioGRID) [PMID 34709727]; GNAS (BioGRID) [PMID 34709727]; GNB4 (BioGRID) [PMID 34709727]; GPI (BioGRID) [PMID 34709727]; GRAP2 (HPRD) [PMID 15174051]; GRN (BioGRID) [PMID 34709727]; GRWD1 (BioGRID) [PMID 34709727]; GSN (HPRD) [PMID 15174051]; GTF2I (BioGRID) [PMID 34709727]; H3C13 (BioGRID) [PMID 21326229]; H3C14 (BioGRID) [PMID 21326229]; H3C15 (BioGRID) [PMID 21326229]; HADHA (BioGRID) [PMID 34709727]; HADHB (BioGRID) [PMID 34709727]; HBD (BioGRID) [PMID 34709727]; HLA-A (BioGRID) [PMID 34709727].
CTSL interacts with HLA-C (BioGRID) [PMID 34709727]; HP (HPRD) [PMID 15174051]; HPN (BioGRID) [PMID 33961781]; HPX (HPRD) [PMID 15174051]; HSD17B12 (BioGRID) [PMID 34709727]; HSP90B1 (BioGRID) [PMID 34709727]; HUWE1 (BioGRID) [PMID 34709727]; HYOU1 (BioGRID) [PMID 34709727]; IARS1 (BioGRID) [PMID 34709727]; IGDCC4 (HPRD) [PMID 15174051]; IGF2R (BioGRID) [PMID 33961781, 34709727]; IGFBP3 (HPRD) [PMID 11801256]; IGHA1 (IntAct) [PMID 15174051]; IGHG1 (HPRD) [PMID 15174051]; IGKC (HPRD) [PMID 15174051]; IPO4 (BioGRID) [PMID 34709727]; ITGA2 (HPRD) [PMID 15174051]; ITGB1 (BioGRID) [PMID 34709727]; ITGB5 (HPRD) [PMID 15174051]; ITIH1 (HPRD) [PMID 15174051]; ITM2B (BioGRID) [PMID 34709727]; JARID2 (HPRD) [PMID 15174051]; KARS1 (BioGRID) [PMID 34709727]; KCMF1 (BioGRID) [PMID 34709727]; KCNMA1 (HPRD) [PMID 15174051].
CTSL interacts with KIF23 (BioGRID) [PMID 34709727]; KLK3 (HPRD) [PMID 15174051]; KNG1 (BioGRID/HPRD) [PMID 11517935, 33961781]; KRT1 (HPRD) [PMID 15174051]; KRT10 (HPRD) [PMID 15174051]; KRT13 (HPRD) [PMID 15174051]; KRT14 (HPRD) [PMID 15174051]; KRT16 (HPRD) [PMID 15174051]; KRT5 (HPRD) [PMID 15174051]; KRT6A (HPRD) [PMID 15174051]; KRT6B (HPRD) [PMID 15174051]; KRT72 (HPRD) [PMID 15174051]; KRT9 (HPRD) [PMID 15174051]; LAMB1 (BioGRID) [PMID 34709727]; LAMC1 (BioGRID) [PMID 34709727]; LANCL1 (BioGRID) [PMID 34709727]; LAT (HPRD) [PMID 15174051]; LDB3 (HPRD) [PMID 15174051]; LMAN1 (BioGRID) [PMID 34709727]; LONP1 (BioGRID) [PMID 34709727]; MACF1 (HPRD) [PMID 15174051]; MARS1 (BioGRID) [PMID 34709727]; MCPH1 (BioGRID) [PMID 29150431]; MDC1 (BioGRID) [PMID 34709727]; MIA2 (HPRD) [PMID 15174051].
CTSL interacts with MIA3 (BioGRID) [PMID 34709727]; MICOS13 (BioGRID) [PMID 34709727]; MLF2 (BioGRID) [PMID 34709727]; MOCOS (HPRD) [PMID 15174051]; MOV10 (BioGRID) [PMID 22658674]; MRPL11 (BioGRID) [PMID 34709727]; MSH2 (BioGRID) [PMID 34709727]; MSH3 (BioGRID) [PMID 34709727]; MYDGF (BioGRID) [PMID 34709727]; MYL4 (HPRD) [PMID 15174051]; MYO1B (BioGRID) [PMID 34709727]; MYO1C (BioGRID) [PMID 34709727]; MYO1D (BioGRID) [PMID 34709727]; MYO6 (BioGRID) [PMID 34709727]; NAMPT (BioGRID) [PMID 34709727]; NCLN (BioGRID) [PMID 34709727]; NCOA3 (HPRD) [PMID 15174051]; NDUFA4 (BioGRID) [PMID 34709727]; NLRC4 (HPRD) [PMID 15174051]; NLRP1 (HPRD) [PMID 15174051]; NME3 (BioGRID) [PMID 34709727]; NOMO1 (BioGRID) [PMID 34709727]; NPHS1 (HPRD) [PMID 15174051]; NTPCR (BioGRID) [PMID 34709727]; NUP35 (BioGRID) [PMID 32344865].
CTSL interacts with NXF1 (BioGRID) [PMID 22658674]; OBSL1 (HPRD) [PMID 15174051]; OR2T6 (HPRD) [PMID 15174051]; OR3A2 (HPRD) [PMID 15174051]; OR8D2 (HPRD) [PMID 15174051]; P4HA1 (BioGRID) [PMID 34709727]; PALB2 (HPRD) [PMID 15174051]; PARP1 (BioGRID) [PMID 34709727]; PCDH1 (HPRD) [PMID 15174051]; PCED1B (HPRD) [PMID 15174051]; PDE4B (HPRD) [PMID 15174051]; PDHB (BioGRID) [PMID 34709727]; PDIA3 (BioGRID) [PMID 34709727]; PDIA4 (BioGRID) [PMID 34709727]; PDZRN4 (HPRD) [PMID 15174051]; PEG3 (HPRD) [PMID 15174051]; PELP1 (BioGRID) [PMID 34709727]; PF4V1 (HPRD) [PMID 15174051]; PFKL (BioGRID) [PMID 34709727]; PFKP (BioGRID) [PMID 34709727]; PGD (BioGRID) [PMID 26344197]; PGRMC1 (BioGRID) [PMID 34709727]; PHB1 (BioGRID) [PMID 34709727]; PHGDH (BioGRID) [PMID 34709727]; PLA2G4F (HPRD) [PMID 15174051].
CTSL interacts with PLAG1 (HPRD) [PMID 15174051]; PLAU (HPRD) [PMID 1551416]; PLD3 (BioGRID) [PMID 34709727]; PLOD3 (BioGRID) [PMID 34709727]; POLDIP3 (BioGRID) [PMID 34709727]; POLR3G (HPRD) [PMID 15174051]; PON2 (BioGRID) [PMID 34709727]; POU6F2 (HPRD) [PMID 15174051]; PPBP (HPRD) [PMID 15174051]; PPP1CC (IntAct/BioGRID) [PMID 21382349]; PRDX4 (BioGRID) [PMID 34709727]; PRG4 (HPRD) [PMID 15174051]; PRKDC (BioGRID) [PMID 34709727]; PRSS3 (HPRD) [PMID 15174051]; PSAP (BioGRID) [PMID 34709727]; PTPN5 (HPRD) [PMID 15174051]; QARS1 (BioGRID) [PMID 34709727]; QDPR (HPRD) [PMID 15174051]; QTRT2 (HPRD) [PMID 15174051]; RAB10 (BioGRID) [PMID 34709727]; RAB11A (BioGRID) [PMID 34709727]; RAB18 (BioGRID) [PMID 34709727]; RABEPK (HPRD) [PMID 15174051]; RANBP2 (HPRD) [PMID 15174051]; RANBP3 (HPRD) [PMID 15174051].
CTSL interacts with RARS1 (BioGRID) [PMID 34709727]; RBM11 (BioGRID) [PMID 34709727]; RBM15 (BioGRID) [PMID 34709727]; RCN1 (BioGRID) [PMID 34709727]; RELB (IntAct/BioGRID) [PMID 21988832]; RESF1 (HPRD) [PMID 15174051]; RHOA (BioGRID) [PMID 34709727]; RIGI (BioGRID) [PMID 32513696]; RLF (HPRD) [PMID 15174051]; RNF5 (BioGRID) [PMID 34709727]; RPA1 (BioGRID) [PMID 34709727]; RPA2 (BioGRID) [PMID 34709727]; RPA3 (BioGRID) [PMID 34709727]; RPN1 (BioGRID) [PMID 34709727]; RPN2 (BioGRID) [PMID 34709727]; RRM2B (BioGRID) [PMID 34709727]; RSPH1 (IntAct) [PMID 35914814]; RXRA (BioGRID/HPRD) [PMID 9837884, 9918848]; RYR1 (HPRD) [PMID 15174051]; RYR2 (HPRD) [PMID 15174051]; SACS (HPRD) [PMID 15174051]; SAFB (BioGRID) [PMID 34709727]; SAFB2 (BioGRID/HPRD) [PMID 15174051, 34709727]; SCAF1 (HPRD) [PMID 15174051]; SCN5A (HPRD) [PMID 15174051].
CTSL interacts with SCO2 (BioGRID) [PMID 34709727]; SEC16A (BioGRID) [PMID 34709727]; SEC61B (HPRD) [PMID 15174051]; SEMA6C (HPRD) [PMID 15174051]; SERPINB13 (HPRD) [PMID 12504904]; SERPINB3 (BioGRID/HPRD) [PMID 9548757, 12949073]; SERPIND1 (HPRD) [PMID 15174051]; SERPING1 (HPRD) [PMID 15174051]; SERPINH1 (BioGRID) [PMID 34709727]; SERTAD3 (HPRD) [PMID 15174051]; SETX (HPRD) [PMID 15174051]; SGO2 (HPRD) [PMID 15174051]; SGTA (IntAct/BioGRID) [PMID 25416956]; SH3BP5 (HPRD) [PMID 15174051]; SIN3B (BioGRID) [PMID 34709727]; SLA2 (HPRD) [PMID 15174051]; SLC1A5 (HPRD) [PMID 15174051]; SLC25A11 (BioGRID) [PMID 34709727]; SLC25A13 (BioGRID/HPRD) [PMID 15174051, 34709727]; SLC9A8 (HPRD) [PMID 15174051]; SLPI (HPRD) [PMID 11435427]; SNRPA (BioGRID) [PMID 34709727]; SORBS3 (HPRD) [PMID 15174051]; SPAST (HPRD) [PMID 15174051]; SPATA31A7 (HPRD) [PMID 15174051].
CTSL interacts with SPINT2 (BioGRID) [PMID 34709727]; SPTAN1 (BioGRID) [PMID 34709727]; SPTBN2 (BioGRID) [PMID 34709727]; SRP9 (BioGRID) [PMID 34709727]; SRSF9 (BioGRID) [PMID 34709727]; SSBP1 (BioGRID) [PMID 34709727]; SSRP1 (BioGRID) [PMID 34709727]; ST13 (HPRD) [PMID 15174051]; STUB1 (BioGRID) [PMID 34709727]; SUPT16H (BioGRID) [PMID 34709727]; TF (IntAct/HPRD) [PMID 15174051]; TFAM (BioGRID) [PMID 34709727]; TFRC (BioGRID) [PMID 34709727]; TG (HPRD) [PMID 1939080]; TGOLN2 (BioGRID) [PMID 35696571]; THOC2 (BioGRID) [PMID 34709727]; THRAP3 (HPRD) [PMID 15174051]; TIAM1 (HPRD) [PMID 15174051]; TIMM13 (BioGRID) [PMID 34709727]; TLN2 (HPRD) [PMID 15174051]; TMEM106B (BioGRID) [PMID 33545068]; TMEM115 (HPRD) [PMID 15174051]; TMPRSS13 (BioGRID) [PMID 33961781]; TMX1 (BioGRID) [PMID 34709727]; TNIP2 (BioGRID) [PMID 27609421].
CTSL interacts with TNS3 (HPRD) [PMID 15174051]; TOMM22 (BioGRID) [PMID 34709727]; TP53 (BioGRID) [PMID 34709727]; TP53BP1 (BioGRID) [PMID 34709727]; TPM4 (BioGRID) [PMID 34709727]; TRAPPC11 (HPRD) [PMID 15174051]; TREH (HPRD) [PMID 15174051]; TSC22D1 (HPRD) [PMID 15174051]; TTC13 (BioGRID) [PMID 34709727]; TTN (HPRD) [PMID 15174051]; TTPAL (HPRD) [PMID 15174051]; TTR (HPRD) [PMID 15174051]; TUFM (BioGRID) [PMID 34709727]; TXNDC12 (BioGRID) [PMID 34709727]; TXNDC2 (HPRD) [PMID 15174051]; UBR4 (BioGRID) [PMID 34709727]; UCHL1 (BioGRID) [PMID 34709727]; UPF1 (HPRD) [PMID 15174051]; VDAC1 (BioGRID) [PMID 34709727]; VDAC2 (BioGRID) [PMID 34709727]; VDAC3 (BioGRID) [PMID 34709727]; WDR1 (BioGRID) [PMID 34709727]; WDR18 (BioGRID) [PMID 34709727]; WRN (BioGRID) [PMID 34709727]; XPO5 (BioGRID) [PMID 34709727].
CTSL interacts with XRCC5 (BioGRID) [PMID 34709727]; XRCC6 (BioGRID) [PMID 34709727]; YARS1 (BioGRID) [PMID 34709727]; YTHDF1 (BioGRID) [PMID 34709727]; YTHDF2 (BioGRID) [PMID 34709727]; YTHDF3 (BioGRID) [PMID 34709727]; ZBTB33 (HPRD) [PMID 15174051]; ZC3H11A (BioGRID) [PMID 34709727]; ZNF232 (HPRD) [PMID 15174051]; ZNF292 (HPRD) [PMID 15174051]; ZRANB1 (BioGRID) [PMID 35944360].